# DNA-dependent DNA replication maintenance of fidelity (GO:0045005)

Organism: Caenorhabditis elegans
Source: WormEnrichr library GO Biological Process 2018
Set type: genes annotated to a Gene Ontology biological process

Genes (10):
pold-1, him-6, tim-1, pole-1, tipn-1, wrn-1, msh-6, smrc-1, F35H10.5, msh-2
